# lymphoid leukemia

Organism: Caenorhabditis elegans
Source: Alliance of Genome Resources disease annotations
Evidence codes: IEA electronic annotation

A leukemia that has material basis in a B-cell or T-cell lineage involving primarily the bone marrow and the peripheral blood.

Associated genes (10):
- gst-41 (glutathione transferase): implicated via orthology, IEA based on GSTP1 (Hsa)
- gst-25 (Glutathione S-transferase): implicated via orthology, IEA based on GSTP1 (Hsa)
- F56A4.3 (GST N-terminal domain-containing protein): implicated via orthology, IEA based on GSTP1 (Hsa)
- ced-9 (Apoptosis regulator ced-9): implicated via orthology, IEA based on BCL2L1 (Hsa)
- gsr-1 (Glutathione reductase, mitochondrial): marker via orthology, IEA based on GSR (Hsa)
- gst-10 (Glutathione S-transferase P 10;glutathione transferase): implicated via orthology, IEA based on GSTM1 (Hsa), GSTP1 (Hsa)
- F56A4.4 (GST N-terminal domain-containing protein): implicated via orthology, IEA based on GSTP1 (Hsa)
- gst-23 (Glutathione S-transferase): implicated via orthology, IEA based on GSTM1 (Hsa), GSTP1 (Hsa)
- gst-1 (Glutathione S-transferase P): implicated via orthology, IEA based on GSTP1 (Hsa)
- Y45G12C.3 (GST N-terminal domain-containing protein): implicated via orthology, IEA based on GSTP1 (Hsa)

Further genes annotated to more specific terms (173):
dot-1.5, cyp-33C1, pgp-3, tag-290, mthf-1, trt-1, mec-6, cyp-34A10, utx-1, ZK1240.1, cyp-35A1, F59F5.3, daf-18, gpx-3, cyp-33E2, pgp-1, pgp-6, tag-123, D1053.2, cyp-33B1, dot-1.1, hda-3, rpl-5, jhdm-1, mes-2,
cyp-13B1, cyp-13A3, wht-8, poml-3, tyms-1, C48E7.6, cyp-25A4, hil-5, npp-14, ercc-1, cyp-33C2, tag-151, xpd-1, gpi-1, hap-1, cyp-25A3, zag-1, cyp-13A2, cyp-35A5, mrp-7, hda-4, cam-1, wht-1, let-60, dot-1.4,
ZK673.2, unc-62, pag-3, cyp-35B1, ces-2, pgp-7, rig-6, hmg-11, mtrr-1, cyp-13A1, pgp-9, hil-3, ztf-16, tes-1, rpap-3, cyp-14A3, C01G5.5, ZK1240.2, C28G1.6, npp-10, hda-1, glp-1, pax-2, rpl-10L, egl-38,
dkc-1, pgp-8, Y55F3BR.2, C07D8.6, cyp-33C8, ver-1, pgp-5, ZC443.1, rcs-1, hil-6, F43C11.8, bet-1, ZK1240.3, cyp-35A4, cyp-14A2, cyp-13A12, cyp-13A5, cyp-13A11, rpl-11.2, cyp-34A1, pgp-2, zig-4, poml-4, W01C8.5, bcl-11,
cyp-33C9, jmjd-3.2, cyp-35A2, dach-1, cyp-36A1, cyp-14A5, cyp-33D1, cyp-34A8, sta-1, rpl-11.1, dhfr-1, C45B11.6, cyp-33C6, cyp-35B3, ptpn-22, gsa-1, pgp-14, wht-2, cyp-33C4, mrp-1, exc-15, metr-1, pgp-12, cyp-33D3, cyp-34A6,
cyp-33C12, pgp-4, wht-6, dpyd-1, hxk-2, cyp-35C1, cyp-34A9, cyp-33C7, wht-5, cyp-33C11, F53F1.2, cyp-35D1, cbp-1, hxk-3, ceh-63, mrp-2, hil-4, cyp-13A8, dot-1.3, snr-6, lin-12, ZK1240.9, cyp-34A5, cyp-13A6, rps-15,
cyd-1, poml-2, cyp-35B2, W01A11.1, abl-1, cyp-33E1, cyp-33A1, cyp-13B2, cyp-33C3, cyp-13A4, mlt-11, gpb-1, cyp-34A7, dot-1.2, cyp-34A2, sli-1, C56G3.2, cyp-13A10, wht-4, cyp-33C5, cyp-13A7, cyp-35A3, cyp-23A1

Identifier: DOID:1037
Synonyms: lymphoblastic leukaemia; lymphocytic leukaemia; lymphocytic leukemia; lymphocytic leukemias; lymphoid leukemias
Parent terms: is a lymphoma; is a leukemia
Child terms with annotated genes: aggressive NK-cell leukemia (1); chronic lymphocytic leukemia (11); acute leukemia (178)
